# peptidase inhibitor complex

Organism: Homo sapiens
Source: Gene Ontology annotations
Aspect: cellular component
Evidence codes: IPI physical interaction

A protein complex which is capable of peptidase inhibitor activity.

Genes annotated directly (4):
- CTSB (cathepsin B): part of, IPI PMID:20860624
- VTN (vitronectin): part of, IPI PMID:12808446
- CSTA (cystatin A): part of, IPI PMID:20860624
- SERPINE1 (serpin family E member 1): part of, IPI PMID:12808446

Further genes annotated to more specific terms (11):
- CARD16 (caspase recruitment domain family member 16)
- CASP1 (caspase 1)
- CASP7 (caspase 7)
- KLK8 (kallikrein related peptidase 8)
- MMP2 (matrix metallopeptidase 2)
- PLAT (plasminogen activator, tissue type)
- PLAU (plasminogen activator, urokinase)
- SERPINA5 (serpin family A member 5)
- SERPINB6 (serpin family B member 6)
- TIMP2 (TIMP metallopeptidase inhibitor 2)
- XIAP (X-linked inhibitor of apoptosis)

Identifier: GO:1904090
Parent terms: is a protein-containing complex
Child terms with annotated genes: protease inhibitor complex (12)
